# CD8-positive, Alpha-Beta Cytotoxic T cell - Spleen

Organism: Homo sapiens
Source: Enrichr library HuBMAP ASCTplusB augmented 2022
Set type: marker genes of a cell type
Resource: https://hubmapconsortium.github.io/ccf-asct-reporter/

Genes (103):
MYBL1, RP11-1094M14.8, GNLY, FASLG, JAKMIP1, CD247, TNFSF14, CACNB1, TIGIT, F2R, ICOS, GPR68, PORCN, PRKCQ, SYTL3, PHLDA1, GZMA, GBP5, TRAF1, GZMH, TC2N, CD8A, NMUR1, ITK, IFNG,
RNF157, STAT4, PAM, RP4-742C19.12, PRKCH, INPP1, TXK, TNFRSF4, RP11-61L23.2, CD8B, OTUD7A, IL18R1, KIF21A, SLFN12L, TOMM20P2, APOBEC3H, PLCD1, XCL1, KLRK1, ZAP70, TRGV10, RP11-686D22.10, TRAC, TMEM204, ATP10A,
CCL5, CD96, SPOCK2, SLFN5, PTGDR, IL32, ZBED2, TRBC1, GPR171, TNIK, MATK, CD2, CLSTN3, ZBP1, CXCR6, PDE4A, SH2D2A, PLEKHF1, COLQ, SAMD3, TNFRSF18, TGFBR3, PCED1B, RORA, CST7,
ZFYVE28, CD3E, THEMIS, GZMK, GZMB, CTLA4, EIF5A2, NLRC3, MPZL3, LCK, FSD1, KLRC1, IPCEF1, OPTN, PTGER2, MEI1, PRF1, NKG7, CENPT, KLRB1, APBB1, PLAAT4, KLRC4-KLRK1, IL18RAP, ZNF600,
IL2RB, PYHIN1, PIGV
